NONMMUG021635
Mus musculus, miEAA, NPInter mature

microRNAs (52):
- mmu-miR-1197-3p
- mmu-miR-133c
- mmu-miR-142a-3p
- mmu-miR-149-5p
- mmu-miR-155-5p
- mmu-miR-181a-5p
- mmu-miR-181b-5p
- mmu-miR-181c-5p
- mmu-miR-181d-5p
- mmu-miR-183-5p
- mmu-miR-185-5p
- mmu-miR-186-5p
- mmu-miR-191-5p
- mmu-miR-193a-3p
- mmu-miR-216a-5p
- mmu-miR-216b-5p
- mmu-miR-219a-5p
- mmu-miR-24-3p
- mmu-miR-25-3p
- mmu-miR-296-5p
- mmu-miR-32-5p
- mmu-miR-328-3p
- mmu-miR-331-3p
- mmu-miR-340-5p
- mmu-miR-351-5p
- mmu-miR-362-5p
- mmu-miR-363-3p
- mmu-miR-365-3p
- mmu-miR-367-3p
- mmu-miR-369-3p
- mmu-miR-384-3p
- mmu-miR-423-3p
- mmu-miR-486a-5p
- mmu-miR-497a-5p
- mmu-miR-500-3p
- mmu-miR-5124b
- mmu-miR-5129-3p
- mmu-miR-543-3p
- mmu-miR-6240
- mmu-miR-6361
- mmu-miR-6367
- mmu-miR-6369
- mmu-miR-6370
- mmu-miR-6394
- mmu-miR-6395
- mmu-miR-6410
- mmu-miR-6413
- mmu-miR-6901-5p
- mmu-miR-760-3p
- mmu-miR-877-5p
- mmu-miR-92a-3p
- mmu-miR-92b-3p
